Factor: SOX5 (SRY-box transcription factor 5)
Organism: Homo sapiens
Source: GTRD 20.06 (part 3 of 3)
Method: at least one ChIP-seq meta-cluster of the factor in the promoter, -1000 to +100 bp from the transcription start site

Bound genes, continued:
NUP188, NUP37, NUP42, NUP43, NUP50, NUP50-DT, NUP62, NUP93, NUPR1, NUS1, NUTF2, NUTM1, NUTM2A-AS1, NXF1, NXN, NXPH1, NYAP1, OARD1, OAS1, OAZ1, OAZ2, OBI1, OBSCN-AS1, ODAD4, ODAM,
ODC1, OGA, OGDHL, OGFOD2, OGT, OLAH, OLFM1, OLFM2, OLFML3, OMA1, ONECUT1, ONECUT2, OPA1, OPA3, OPLAH, OPRM1, OR2F1, OR7E14P, OR8B6P, ORAI1, ORC3, ORC4, ORC5, ORC6, ORM1,
ORMDL3, OSBP2, OSBPL10, OSBPL6, OSBPL7, OSBPL8, OSBPL9, OSCP1, OSER1, OSER1-DT, OSGEPL1, OSGEPL1-AS1, OSGIN1, OSMR, OTOP2, OTUD1, OTUD3, OTUD4, OTUD7B, OTULIN-DT, OVCA2, OVGP1, OXR1, OXSM, P2RX4,
P2RX6, P2RX7, P2RY8, P3H2, P3H2-AS1, P4HA1, P4HA2, PA2G4, PACC1, PACRG-AS3, PACSIN2, PAFAH1B1, PAFAH1B2, PAFAH1B3, PAFAH2, PAH, PAIP2, PAK1IP1, PAK2, PALD1, PALM, PALM3, PAM16, PANK1, PANK3,
PANX1, PAPSS1, PAQR4, PAQR6, PAQR8, PAQR9, PAQR9-AS1, PARAIL, PARD3, PARD6B, PARG, PARGP1, PARL, PARN, PARP1, PARP10, PARP12, PARP16, PARP2, PARP3, PARP4, PARPBP, PART1, PASK, PATL1,
PATL1-DT, PATZ1, PAX8, PAXBP1, PBDC1, PBK, PBRM1, PBX1-AS1, PBX2, PBX3, PC, PCAT19, PCAT7, PCBP1, PCBP1-AS1, PCBP2, PCCA, PCCB, PCDH1, PCDH9, PCDHB13, PCDHB2, PCDHB7, PCDHB9, PCDHGB4,
PCGF2, PCGF5, PCID2, PCIF1, PCK1, PCLAF, PCM1, PCMT1, PCMTD1, PCNA, PCNX1, PCNX3, PCSK1, PCSK4, PCSK5, PCSK9, PCYT1B, PDCD11, PDCD6, PDCL, PDE11A, PDE2A, PDE4A, PDE4C, PDE4D,
PDE5A, PDE6D, PDE7B-AS1, PDE8A, PDE9A, PDF, PDGFB, PDGFRB, PDHA1, PDHB, PDIA3, PDIA4, PDIA6, PDK2, PDK3, PDK4, PDLIM1, PDLIM2, PDLIM5, PDP1, PDPR, PDPR2P, PDRG1, PDS5A, PDSS1,
PDXDC1, PDXK, PDZD7, PDZK1, PDZK1IP1, PEAK3, PEBP1, PEDS1, PEDS1-UBE2V1, PELATON, PELI1, PEMT, PER1, PER2, PERP, PES1, PEX10, PEX14, PEX19, PEX2, PEX5, PEX5L, PEX6, PFAS, PFDN1,
PFDN5, PFKFB3, PFKFB3-AS1, PFKFB4, PFN1, PFN2, PGAM1, PGAP4, PGBD4, PGBD5, PGC, PGCKA1, PGF, PGM3, PGP, PGRMC1, PGRMC2, PGS1, PHACTR2, PHACTR4, PHB1, PHB2, PHF10, PHF12, PHF20,
PHF21A, PHF23, PHF3, PHF7, PHF8, PHGDH, PHKB, PHKG1, PHKG2, PHLDA1, PHLDA3, PHLDB1, PHLDB2, PHOSPHO1, PHOSPHO2, PHRF1, PHTF1, PHYH, PHYHIP, PHYHIPL, PHYKPL, PIAS2, PIAS4, PICALM, PIDD1,
PIERCE1, PIERCE2, PIEZO2, PIF1, PIGF, PIGG, PIGK, PIGL, PIGN, PIGP, PIGQ, PIGT, PIGU, PIGV, PIGW, PIH1D1, PIK3C2B, PIK3CA, PIK3CA-DT, PIK3IP1, PIK3R1, PIK3R3, PIK3R4, PIKFYVE, PIM1,
PIM3, PIN4, PINK1, PINX1, PIP4K2B, PIP4P1, PIP4P2, PIP5KL1, PIPOX, PITPNC1, PITRM1, PITX3, PIWIL2, PJA2, PJVK, PKD1L2, PKD1L3, PKD1P6, PKD2, PKLR, PKM, PKMYT1, PKP4, PKP4-AS1, PLA2G6,
PLAAT5, PLAC8, PLAT, PLCD3, PLCG1, PLCH1, PLCXD1, PLCXD2, PLD1, PLD3, PLEC, PLEKHA1, PLEKHA3, PLEKHA8, PLEKHA8P1, PLEKHB1, PLEKHB2, PLEKHF2, PLEKHG2, PLEKHG3, PLEKHG5, PLEKHH1, PLEKHJ1, PLEKHM1, PLEKHM1P1,
PLEKHM3, PLIN2, PLK1, PLK2, PLK3, PLOD2, PLOD3, PLPP6, PLPPR1, PLS1, PLS3, PLSCR1, PLSCR4, PLXDC1, PLXNB1, PLXND1, PMEL, PMFBP1, PMM1, PMPCA, PMPCB, PMS2, PMS2CL, PNISR, PNLIPRP2,
PNPLA2, PNPLA6, PNPLA7, PNPLA8, PNPT1, PNRC1, PNRC1-DT, PNRC2, POC1A, POC5, PODXL2, POFUT2, POFUT3, POGK, POGLUT1, POLA2, POLD1, POLDIP2, POLDIP3, POLE, POLE3, POLE4, POLG, POLG-DT, POLK,
POLM, POLN, POLQ, POLR1C, POLR1F, POLR1H, POLR1HASP, POLR2B, POLR2C, POLR2F-AS1, POLR2I, POLR2J, POLR2J4, POLR2M, POLR3D, POLR3E, POLR3G, POLR3H, POM121, POM121C, POMGNT2, POMP, PON1, PON2, POP1,
POP7, POR, POT1, POTEF, POU2AF1, POU6F1, PPA1, PPARA, PPARD, PPARGC1A, PPCDC, PPFIA3, PPFIBP2, PPHLN1, PPIAP68, PPIC, PPID, PPIL3, PPIL4, PPIP5K2, PPL, PPM1A, PPM1G, PPM1H, PPM1M,
PPM1N, PPP1CB, PPP1R15A, PPP1R15B, PPP1R16B, PPP1R18, PPP1R21, PPP1R35, PPP1R37, PPP1R3B, PPP1R3C, PPP1R3E, PPP1R7, PPP1R8, PPP2CB, PPP2R1A, PPP2R1B, PPP2R5C, PPP3CC, PPP3R1, PPP4R2, PPP4R3A, PPP4R3B, PPP4R3B-DT, PPP4R4,
PPP5C, PPP6C, PPP6R1, PPP6R2, PPP6R3, PPRC1, PPT1, PPT2, PPT2-EGFL8, PRAG1, PRAME, PRAME-AS, PRAP1, PRCP, PRDM10, PRDM4, PRDX1, PRDX3, PRELID2, PREX1, PRICKLE3, PRIM2, PRKAA1, PRKAB2, PRKACA,
PRKCE, PRKCG, PRKCH, PRKCSH, PRKCZ, PRKD2, PRKD3, PRKD3-DT, PRKDC, PRKG1-AS1, PRKRA, PRLHR, PRLR, PRM3, PRMT1, PRMT5, PRMT5-DT, PRMT6, PRMT7, PRND, PRNP, PRO1804, PROCA1, PROCR, PRODH2,
PRORSD1P, PROS1, PROSER2, PROSER2-AS1, PROSER3, PROX1, PROX1-AS1, PROZ, PRP4K, PRPF4, PRPF40B, PRPSAP1, PRPSAP2, PRR14, PRR5, PRR7, PRRC2A, PRRC2B, PRRC2C, PRRG2, PRRT1, PRRT1B, PRRT3-AS1, PRSS27, PRSS36,
PRTG, PRUNE1, PRXL2A, PSCA, PSD3, PSD4, PSEN1, PSKH1, PSMA1, PSMA3-AS1, PSMA6, PSMB1, PSMB4, PSMB7, PSMC1, PSMC2, PSMC4, PSMD1, PSMD11, PSMD12, PSMD14-DT, PSMD2, PSMD3, PSMD4, PSMD6,
PSMD7, PSMD7-DT, PSMD9, PSME2P3, PSME3, PSME4, PSMF1, PSMG2, PSMG3, PSMG3-AS1, PSMG4, PSORS1C1, PSPH, PSRC1, PSTK, PSTPIP1, PTBP1, PTBP3, PTCD1, PTCH1, PTDSS1, PTDSS2, PTEN, PTGES3, PTGES3P4,
PTK2, PTK2B, PTK7, PTMA, PTMS, PTP4A2, PTPA, PTPN11, PTPN12, PTPN23, PTPN23-DT, PTPN4, PTPN9, PTPRG, PTPRG-AS1, PTPRH, PTPRK, PTPRN, PTPRS, PTPRU, PTRH2, PTTG1, PTTG1IP, PUF60, PUM1,
PUM2, PUM3, PURA, PURB, PURPL, PUS1, PUS10, PWP1, PWWP2B, PWWP3A, PXK, PXMP2, PXN, PXYLP1, PYCR1, PYGB, PYGO2, PYROXD1, QKI, QPCT, QTGAL, QTRT2, R3HCC1, R3HDM2, R3HDM2-DT,
R3HDML-AS1, RAB10, RAB11A, RAB11FIP3, RAB14, RAB17, RAB17-DT, RAB18, RAB21, RAB27A, RAB2A, RAB30, RAB30-DT, RAB31, RAB32, RAB37, RAB3IL1, RAB43, RAB5A, RAB6A, RAB7A, RABEPK, RABGAP1L, RABGGTA, RABGGTB,
RABL2A, RABL2B, RACGAP1, RACK1, RAD1, RAD17, RAD23A, RAD50, RAD51C, RAD52, RAD54L, RAD9A, RAD9B, RADIL, RAF1, RAI14, RALGAPA1, RALGAPA2, RALGAPB, RALGDS, RALY, RAMP1, RANBP1, RANBP2, RANBP3,
RANBP3-DT, RAP1GAP, RAP2B, RAP2C, RAPGEF5, RAPGEF6, RARA, RARS1, RARS2, RASA1, RASAL2, RASAL2-AS1, RASGRF1, RASL10B, RASSF1, RASSF1-AS1, RASSF4, RASSF5, RASSF7, RB1CC1, RBBP5, RBBP6, RBCK1, RBFOX2, RBISP4,
RBM15B, RBM17, RBM18, RBM22, RBM23, RBM24, RBM28, RBM34, RBM41, RBM45, RBM47, RBM4B, RBM5, RBMS1, RBMX, RBPJ, RBSN, RBX1, RCAN1, RCAN3, RCBTB2, RCC1L, RCC2, RCHY1, RCL1,
RCN1, RCOR3, RDH10, RDH10-AS1, RDH11, RDH12, RECQL, REEP6, REN, REP15, REPIN1, REPS1, RER1, RERE, RESF1, RESP18, RETREG2, RETSAT, REV1, REXO4, REXO5, RFC1, RFC2, RFC5, RFESD,
RFFL, RFK, RFT1, RFX2-AS1, RFX4, RFXANK, RGMB, RGMB-AS1, RGN, RGPD8, RGR, RGS14, RGS2, RGS20, RGS3, RGS5, RHBDF1, RHEX, RHNO1, RHOB, RHOBTB3, RHOF, RHOG, RHOJ, RHOQ,
RHOT1, RHOT2, RHPN2, RIC8A, RIDA, RILP, RIMKLA, RIMOC1, RIN1, RINT1, RIOK1, RIOX1, RIPK1, RIPK4, RIPOR1, RIPOR2, RLIM, RMC1, RMDN2, RMDN3, RMI1, RMI2, RMND1, RMND5A, RMP24,
RMP64, RMRP, RN7SKP193, RN7SKP92, RN7SL1, RN7SL2, RN7SL296P, RN7SL3, RN7SL310P, RN7SL336P, RN7SL346P, RN7SL356P, RN7SL363P, RN7SL444P, RN7SL494P, RN7SL521P, RN7SL525P, RN7SL621P, RN7SL635P, RN7SL648P, RN7SL684P, RN7SL736P, RN7SL774P, RN7SL832P, RNA5SP146,
RNA5SP237, RNA5SP353, RNA5SP40, RNA5SP477, RNA5SP60, RNASE11, RNASE4, RNASEH1, RNASEH1-DT, RNASEH2B, RNASET2, RND2, RND3, RNF10, RNF103, RNF103-CHMP3, RNF11, RNF111, RNF113A, RNF128, RNF13, RNF130, RNF139, RNF139-DT, RNF141,
RNF144B, RNF149, RNF157-AS1, RNF166, RNF168, RNF185, RNF186, RNF187, RNF19A, RNF19B, RNF2, RNF20, RNF213, RNF213-AS1, RNF215, RNF216, RNF216P1, RNF220, RNF24, RNF25, RNF38, RNF4, RNF41, RNF43, RNF44,
RNF6, RNF7, RNF8, RNFT2, RNMT, RNU1-1, RNU1-38P, RNU1-8P, RNU11, RNU12, RNU2-17P, RNU2-2, RNU2-63P, RNU4-1, RNU4-2, RNU4ATAC, RNU5A-1, RNU5D-1, RNU5E-4P, RNU5E-6P, RNU5F-1, RNU6-1, RNU6-1025P, RNU6-1067P, RNU6-1106P,
RNU6-1154P, RNU6-1195P, RNU6-1273P, RNU6-1276P, RNU6-1309P, RNU6-1327P, RNU6-1333P, RNU6-2, RNU6-215P, RNU6-237P, RNU6-287P, RNU6-313P, RNU6-316P, RNU6-317P, RNU6-323P, RNU6-369P, RNU6-433P, RNU6-490P, RNU6-563P, RNU6-599P, RNU6-645P, RNU6-653P, RNU6-678P, RNU6-693P, RNU6-714P,
RNU6-728P, RNU6-745P, RNU6-798P, RNU6-810P, RNU6-813P, RNU6-821P, RNU6-874P, RNU6-880P, RNU6-883P, RNU6-919P, RNU6ATAC, RNU7-1, RNU7-195P, RNU7-27P, RNU7-70P, RNVU1-14, RNVU1-15, RNVU1-19, RNVU1-24, RNVU1-26, RNVU1-27, RNVU1-28, RNVU1-4, RNVU1-6, RNVU1-7,
RNY1, RNY3, RNY3P16, RNY4P10, RO60, ROBO3, ROBO4, ROCK1P1, ROCK2, ROGDI, ROMO1, RORA, RORC, RPEL1, RPF2, RPGR, RPH3A, RPH3AL, RPL10A, RPL12, RPL12P3, RPL13, RPL13A, RPL13P5, RPL15,
RPL18, RPL21P117, RPL21P42, RPL21P43, RPL22, RPL23, RPL23AP18, RPL23AP21, RPL23AP42, RPL23AP7, RPL23AP82, RPL23AP85, RPL24, RPL27, RPL27A, RPL29, RPL3, RPL31, RPL31P24, RPL32P27, RPL32P3, RPL34, RPL34-DT, RPL34P29, RPL35AP17,
RPL36, RPL37, RPL37A, RPL37A-DT, RPL38, RPL4P6, RPL5, RPL6, RPL7, RPL8, RPL9, RPL9P12, RPL9P14, RPLP0P2, RPLP2, RPN1, RPP14, RPPH1, RPRD1A, RPRD1B, RPRM, RPS10, RPS10-NUDT3, RPS12, RPS13,
RPS14P1, RPS15, RPS15A, RPS16, RPS17, RPS19, RPS2, RPS20, RPS21, RPS21-DT, RPS24, RPS25, RPS26P9, RPS27, RPS27P30, RPS28, RPS29, RPS2P37, RPS2P46, RPS3, RPS3A, RPS4XP14, RPS6, RPS6KA1, RPS6KA3,
RPS6KB1, RPS6KB2, RPS6KC1, RPS6P17, RPS7, RPS8, RPS9, RPSAP31, RPSAP54, RPTOR, RPUSD2, RPUSD4, RRAGA, RRAS, RRAS2, RRBP1, RREB1, RRM1, RRN3P3, RRP1, RRP12, RRP15, RRP1B, RRP7A, RRP8,
RRP9, RSBN1, RSBN1L, RSF1, RSL24D1, RSPH14, RSPH3, RSRP1, RSU1, RTEL1, RTEL1-TNFRSF6B, RTF2, RTKN, RTKN2, RTL10, RTN4, RTTN, RUBCN, RUFY1, RUMY2, RUNDC3A, RUSC1, RUSC2, RUSF1, RUSF1-DT,
RUVBL1, RWDD2A, RXFP3, RXFP4, RXRB, RXYLT1, RYK, S100A13, S100A16, S100A2, S100A4, S100P, S100PBP, SAA4, SAAL1, SAC3D1, SACK1G, SACM1L, SAE1, SAFB2, SALL1, SAMD4A, SAMD4B, SAMM50, SANBR,
SAP18, SAP30, SAP30-DT, SAR1A, SARAF, SARDH, SARM1, SART1, SASH1, SAT1, SAT1-DT, SAT2, SAXO1, SAXO4, SBDSP1, SBNO1-AS1, SBNO2, SCAF1, SCAF11, SCAMP1, SCAMP1-AS1, SCAMP5, SCAND1, SCAND3, SCAND3-AS1,
SCAP, SCAPER, SCARA3, SCARB1, SCARNA16, SCARNA2, SCAT1, SCAT8, SCD, SCFD1, SCG3, SCG5, SCGB2B2, SCGN, SCIRT, SCLY, SCML1, SCML4, SCN2A, SCN4A, SCN4B, SCNN1A, SCNN1D, SCNN1G, SCO1,
SCP2, SCPEP1, SCRIB, SCRN2, SCRT1, SCTR-AS1, SCUBE1, SCUBE1-AS1, SCUBE2, SDAD1, SDAD1P1, SDC1, SDC2, SDCBP2, SDCCAG8, SDE2, SDF2, SDF4, SDHAF2, SDHAF3, SDHAP3, SDHC, SDK1, SEC13, SEC14L1,
SEC14L5, SEC14L6, SEC16A, SEC1P, SEC22C, SEC23A, SEC23A-AS1, SEC23IP, SEC24A, SEC24D, SEC31A, SEC61A1, SEC62, SECISBP2L, SECTM1, SEH1L, SELENOH, SELENOM, SELENOP, SEMA3B, SEMA3D, SEMA3G, SEMA4B, SEMA4C, SEMA4G,
SEMA6A, SEMA6C, SEMA7A, SENP3, SENP5, SENP6, SENP8, SEPSECS, SEPTIN10, SEPTIN11, SEPTIN7P1, SEPTIN7P13, SEPTIN8, SEPTIN9, SERGEF, SERINC4, SERINC5, SERPINA1, SERPINA10, SERPINA11, SERPINA3, SERPINA6, SERPINA7, SERPINB1, SERPINB6,
SERPINB9, SERPINE1, SERPINF1, SERPINF2, SERTAD2, SERTAD3, SERTAD3-AS1, SESN2, SETD5, SETD6, SETDB1, SETDB2, SETMAR, SEZ6, SEZ6L2, SF1, SF3A2, SF3B1, SF3B2, SF3B6, SFI1, SFPQ, SFT2D3, SFXN3, SFXN5,
SGK1, SGO2, SGPP1, SGTA, SH2B1, SH2D4A, SH2D5, SH2D6, SH3BP2, SH3BP4, SH3D19, SH3GL1, SH3KBP1, SH3PXD2A, SH3TC1, SH3TC2, SH3TC2-DT, SH3YL1, SHANK2, SHARPIN, SHBG, SHC2, SHCBP1, SHF, SHFL,
SHH, SHLD2, SHQ1, SIAE, SIAH1, SIDT2, SIGIRR, SIK2, SIL1, SINHCAF, SIPA1L1, SIPA1L1-AS1, SIRAL1, SIRPA, SIRT1, SIRT4, SIRT6, SIX1, SIX2, SIX4, SKA1, SKA3, SKAP1, SKAP2, SKIC2,
SKIC8, SKIDA1, SKP1, SKP2, SLBP, SLC12A1, SLC12A2, SLC12A2-DT, SLC13A3, SLC13A5, SLC16A1, SLC16A13, SLC16A3, SLC16A5, SLC17A1, SLC17A2, SLC17A9, SLC19A1, SLC19A3, SLC1A5, SLC20A2, SLC22A10, SLC22A11, SLC22A23, SLC22A25,
SLC22A31, SLC22A7, SLC22A9, SLC23A1, SLC24A1, SLC25A10, SLC25A12, SLC25A13, SLC25A15, SLC25A16, SLC25A23, SLC25A25, SLC25A26, SLC25A28, SLC25A3, SLC25A32, SLC25A33, SLC25A36, SLC25A4, SLC25A44, SLC25A45, SLC25A5, SLC25A5-AS1, SLC25A51, SLC26A1,
SLC27A1, SLC27A2, SLC27A5, SLC28A1, SLC29A3, SLC29A4, SLC2A1, SLC2A1-DT, SLC2A10, SLC2A2, SLC2A4, SLC2A4RG, SLC2A8, SLC2A9, SLC2A9-AS1, SLC30A1, SLC31A1, SLC31A2, SLC33A1, SLC34A1, SLC35A1, SLC35A3, SLC35A5, SLC35B1, SLC35B2,
SLC35D1, SLC35D4, SLC35E2B, SLC35E3, SLC35F1, SLC35F5, SLC35F6, SLC36A1, SLC37A2, SLC37A3, SLC37A4, SLC38A1, SLC38A11, SLC38A12, SLC38A2, SLC38A4, SLC38A4-AS1, SLC38A6, SLC38A9, SLC39A1, SLC39A11, SLC39A13, SLC39A14, SLC39A3, SLC39A7,
SLC3A2, SLC41A2, SLC41A3, SLC43A1, SLC44A1, SLC44A4, SLC45A4, SLC45A4-AS1, SLC46A1, SLC49A4, SLC4A2, SLC4A5, SLC50A1, SLC51B, SLC52A3, SLC5A2, SLC5A9, SLC66A3, SLC67A1, SLC6A1-AS1, SLC6A12, SLC6A13, SLC6A6, SLC71A1, SLC75A1,
SLC7A11, SLC7A2, SLC7A5, SLC7A6, SLC7A6OS, SLC7A7, SLC8B1, SLC9A1, SLC9A3-OT1, SLC9A5, SLC9B1, SLCO2A1, SLCO2B1, SLCO4A1, SLCO4A1-AS1, SLCO5A1, SLCO5A1-AS1, SLF2, SLFN12, SLIRP, SLIRP-OT1, SLMAP, SLU7, SLX4IP, SLX9,
SMAD3, SMAD3-AS1, SMAD5, SMAD6, SMAD7, SMARCC1, SMARCC2, SMARCD2, SMARCE1, SMC3, SMC4, SMC6, SMCO4, SMDT1, SMG1, SMG1P3, SMG1P5, SMG5, SMG6, SMG8, SMIM10L2B, SMIM12, SMIM13, SMIM14, SMIM14-DT,
SMIM19, SMIM2-AS1, SMIM20, SMIM24, SMIM30, SMLR1, SMO, SMOC1, SMOX, SMPD1, SMPD3, SMPD4, SMPD4BP, SMS, SMTN, SMYD1, SMYD4, SMYD5, SNAP23, SNAP25-AS1, SNAP47, SNAPC1, SNAPC3, SNAPIN, SNHG1,
SNHG11, SNHG12, SNHG17, SNHG19, SNHG20, SNHG25, SNHG29, SNHG4, SNHG5, SNHG7, SNHG8, SNORA13, SNORA16A, SNORA21, SNORA24, SNORA3A, SNORA48, SNORA50C, SNORA74C-1, SNORA78, SNORC, SNORD101, SNORD104, SNORD118, SNORD121B,
SNORD12C, SNORD13, SNORD15A, SNORD25, SNORD26, SNORD27, SNORD32A, SNORD33, SNORD3J, SNORD43, SNORD45C, SNORD46, SNORD49A, SNORD54, SNORD55, SNORD60, SNORD71, SNRNP27, SNRPB, SNRPB2, SNRPC, SNRPD1, SNRPD3, SNRPE, SNRPF,
SNRPF-DT, SNRPN, SNTG1, SNU13, SNUPN, SNURF, SNW1, SNX1, SNX10, SNX12, SNX14, SNX17, SNX18, SNX24, SNX27, SNX29, SNX3, SNX30, SNX30-DT, SNX31, SNX5, SOBP, SOCS1, SOCS3, SOCS3-DT,
SOCS4, SOCS6, SOD2, SOD3, SON, SORBS1, SORBS2, SORBS3, SORD, SORD2P, SORL1, SORL1-AS1, SORT1, SOS1, SOS2, SOWAHB, SOWAHC, SOWAHD, SOX12, SOX13, SOX5, SOX6, SOX9, SOX9-AS1, SP140L,
SP5, SP7, SP8, SPA17, SPACA5, SPAG1, SPAG4, SPAG8, SPARC, SPAST, SPATA1, SPATA20, SPATA2L, SPATA41, SPATA7, SPATS2L, SPC24, SPCS1, SPEN, SPG21, SPHK1, SPHK2, SPIDR, SPIN1, SPIN3,
SPIN4, SPIRE2, SPNS1, SPOCD1, SPOCK2, SPON2, SPOP, SPOUT1, SPPL2A, SPPL2B, SPPL3, SPRED2, SPRING1, SPRY1, SPRY2, SPRY4, SPRYD3, SPRYD4, SPRYD7, SPTB, SPTBN1, SPTBN4, SPTLC1, SPTLC2, SQOR,
SQSTM1, SRARP, SRBD1, SRC, SRCIN1, SREBF2, SRF, SRFBP1, SRGAP1, SRGAP2C, SRI, SRP14, SRP14-DT, SRP19, SRP54, SRP72P1, SRP72P2, SRPRA, SRRD, SRRM1, SRRM3, SRRM5, SRRT, SRSF1, SRSF10,
SRSF11, SRSF3, SRSF4, SRSF5, SRSF7, SRSF9, SSB, SSBP1, SSBP3, SSBP4, SSNA1, SSR1, SSR2, SSRP1, SSTR5, SSTR5-AS1, SSU72, SSUH2, ST13, ST18, ST20, ST20-MTHFS, ST3GAL1, ST3GAL2, ST3GAL5,
ST3GAL6, ST6GAL1, ST6GALNAC2, ST6GALNAC6, STAB1, STAG1, STAG1-DT, STAM2, STAR, STARD3, STAT1, STAT3, STAT4, STAT4-AS1, STAT6, STATH, STAU2-AS1, STC2, STEAP2, STEAP3, STEEP1, STIM1, STK10, STK16, STK25,
STK31, STK32C, STK33, STK36, STK38, STK4, STK4-DT, STK40, STKLD1, STMN1, STMN3, STN1, STOML1, STOML2, STON2, STPG1, STRADB, STX10, STX16, STX16-NPEPL1, STX17, STX18, STX18-AS1, STX2, STX3,
STX6, STX8, STXBP1, STXBP3, STXBP5L, STXBP6, STYK1, STYX, STYXL1, SUB1, SUDS3, SUFU, SUGCT, SUGT1P3, SULT1A2, SULT1C2, SULT2A1, SULT6B1, SUMO1, SUMO2, SUN2, SUN3, SUPT3H, SUPT4H1, SUPT5H,
SURF6, SVIL, SVIP, SVOP, SWAP70, SWI5, SWT1, SYBU, SYCE3, SYCP2, SYMPK, SYN1, SYN3, SYNCRIP, SYNDIG1L, SYNE1, SYNE2, SYNGR2, SYNPO2L-AS1, SYNRG, SYP, SYS1, SYS1-DBNDD2, SYT8, SZRD1,
SZT2, TAB3, TACC1, TACC3, TACO1, TACR1-AS1, TADA1, TAF1, TAF10, TAF11, TAF12, TAF13, TAF15, TAF1B, TAF1D, TAF2, TAF3, TAF4, TAF5L, TAF9, TAFA2, TAFA4, TAFA5, TAGLN2, TAMALIN,
TAMM41, TANGO6, TANK, TAOK1, TAOK2, TAOK3, TAP2, TARS1, TARS2, TARS3, TAS1R1, TAS2R19, TASOR, TASOR2, TATDN2, TATDN3, TBC1D1, TBC1D13, TBC1D15, TBC1D16, TBC1D19, TBC1D20, TBC1D22A, TBC1D22B, TBC1D31,
TBC1D8, TBC1D8-AS1, TBC1D9, TBCB, TBCC, TBCCD1, TBCD, TBCEL, TBL1X, TBL1XR1, TBL3, TBP, TBPL1, TBX10, TBX15, TBX3, TBX6, TCAF1, TCAIM, TCEA1, TCEA2, TCF12, TCF19, TCF23, TCF25,
TCF3, TCF7, TCF7L2, TCFL5, TCHP, TCIRG1, TCP1, TCP11L2, TDG, TDP2, TDRD7, TDRKH, TDRKH-AS1, TEAD1, TEAD2, TEAD3, TEAD4, TECPR2, TECR, TEDC1, TEFM, TEN1, TEN1-CDK3, TENT5B, TET1,
TEX10, TEX12, TEX14, TEX14BP, TEX2, TEX22, TEX261, TEX30, TF, TFB1M, TFB2M, TFDP1, TFDP2, TFE3, TFEB, TFF1, TFF3, TFIP11, TFIP11-DT, TFPI, TFR2, TFRC, TGDS, TGFB1, TGFBI,
TGFBR2, TGFBR3, TGIF1, TGIF2, TGILR, TGM2, TGM4, TGM5, TGOLN2, THADA, THAP12, THAP2, THAP4, THAP6, THAP7, THAP7-AS1, THAP8, THEM4, THOC2, THOC5, THRA, THSD7A, THUMPD1, TIGAR, TIGD1,
TIGD2, TIGD5, TIGD6, TIGIT, TIMM10, TIMM10B, TIMM13, TIMM17A, TIMM22, TIMM23, TIMM23B, TIMM29, TIMP2, TIMP3, TINAGL1, TIPARP, TIPE1, TIPIN, TIPRL, TJAP1, TJP1, TJP2, TJP3, TK1, TK2,
TKFC, TLCD3B, TLCD5, TLDC2, TLE1, TLE1-DT, TLE3, TLE4, TLE6, TLK2, TLL2, TM2D3, TM4SF1, TM4SF1-AS1, TM4SF18, TM4SF5, TM7SF2, TM7SF3, TM9SF2, TM9SF3, TMA16, TMBIM1, TMBIM6, TMC6, TMC7,
TMCC1, TMCC2, TMCC3, TMCO2, TMCO6, TMED10, TMED2, TMED4, TMED5, TMEFF1, TMEM101, TMEM106C, TMEM114, TMEM115, TMEM116, TMEM121, TMEM123, TMEM126A, TMEM127, TMEM129, TMEM131L, TMEM132A, TMEM134, TMEM135, TMEM139,
TMEM140, TMEM144, TMEM147, TMEM147-AS1, TMEM14A, TMEM150B, TMEM161B, TMEM161B-DT, TMEM167B, TMEM170A, TMEM170B, TMEM179, TMEM179B, TMEM18, TMEM181, TMEM184A, TMEM184C, TMEM186, TMEM191C, TMEM198, TMEM212, TMEM214, TMEM216, TMEM217, TMEM220,
TMEM222, TMEM230, TMEM234, TMEM242, TMEM245, TMEM248, TMEM250, TMEM255A, TMEM256, TMEM259, TMEM263, TMEM263-DT, TMEM266, TMEM267, TMEM268, TMEM30A-DT, TMEM37, TMEM39A, TMEM39B, TMEM41A, TMEM44, TMEM45A, TMEM50A, TMEM51, TMEM51-AS1,
TMEM59L, TMEM63B, TMEM72, TMEM79, TMEM82, TMEM86B, TMEM87B, TMEM8B, TMEM9, TMEM91, TMEM98, TMOD3, TMPO-AS1, TMPPE, TMPRSS3, TMPRSS4, TMPRSS5, TMPRSS6, TMPRSS7, TMPRSS9, TMSB10, TMT1B, TMTC1, TMTC2, TMUB2,
TMX3, TNFAIP1, TNFAIP2, TNFAIP3, TNFRSF10B, TNFRSF10C, TNFRSF10D, TNFRSF14, TNFRSF1A, TNFRSF21, TNFSF13, TNFSF4, TNIP1, TNIP2, TNK2, TNNC1, TNPO1, TNPO2, TNRC18, TNRC6B, TNRC6C, TNS1, TNS2, TNS3, TOB1,
TOB1-AS1, TOB2, TOGARAM1, TOLLIP, TOLLIP-DT, TOM1, TOM1L2, TOMM20, TOMM20L, TOMM22, TOMM34, TOMM40, TOMM5, TOMM6, TOMM7, TONSL, TOP1MT, TOP3B, TOR1A, TOR1AIP1, TOR4A, TP53, TP53I11, TP53I3, TP53RK,
TPD52L2, TPH2, TPI1P2, TPK1, TPM1, TPM3, TPM4, TPP2, TPRA1, TPRG1L, TPRKB, TPST2, TPT1, TRA2A, TRA2B, TRADD, TRAF2, TRAF3IP3, TRAF7, TRAIP, TRAK1, TRAK2, TRAM1, TRAP1, TRAPPC10,
TRAPPC12, TRAPPC3, TRAPPC4, TRAPPC5, TRAPPC6B, TRAPPC8, TRAPPC9, TRBV29OR9-2, TRBV8-1, TRCR1, TREH, TRGV7, TRIAP1, TRIB1, TRIB3, TRIM13, TRIM16, TRIM24, TRIM25, TRIM26, TRIM28, TRIM29, TRIM33, TRIM35, TRIM36,
TRIM37, TRIM44, TRIM46, TRIM47, TRIM50, TRIM65, TRIM67, TRIM69, TRIM74, TRIM9, TRIP4, TRIQK, TRIR, TRMT1, TRMT10C, TRMT1L, TRMT2A, TRMT44, TRMT5, TRMT6, TRMT61B, TRMU, TRNAU1AP, TRNP1, TRPC4AP,
TRPC7, TRPM8, TRPV2, TRPV3, TRUB1, TSC22D3, TSC22D4, TSEN15, TSEN54, TSFM, TSGA10, TSHR, TSKU, TSKU-AS1, TSLIG3B, TSNAX, TSNAX-DISC1, TSNAX-DT, TSPAN12, TSPAN13, TSPAN19, TSPAN3, TSPAN5, TSPAN8, TSPEAR-AS1,
TSPYL4, TSR3, TSSC4, TSSK6, TSTD3, TTC1, TTC14, TTC14-DT, TTC19, TTC21B, TTC23L, TTC23L-AS1, TTC27, TTC3, TTC31, TTC38, TTC39A, TTC39C, TTC39C-AS1, TTC4, TTC41P, TTC6, TTC7A, TTC7B-AS1, TTI2,
TTK, TTL, TTLL1, TTLL11, TTLL12, TTLL4, TTLL6, TTPAL, TTR, TTYH1, TUBA1B, TUBA1C, TUBA3FP, TUBAP13, TUBB, TUBB2A, TUBB2B, TUBB3, TUBE1, TUBGCP3, TUBGCP5, TUBGCP6, TUFT1, TULP3, TUT4,
TUT7, TVP23A, TVP23B, TVP23C, TVP23C-CDRT4, TWF2-DT, TXLNGY, TXNDC11, TXNDC15, TXNDC16, TXNDC5, TXNDC9, TXNIP, TXNRD1, TXNRD1-AS1, TXNRD2, TXNRD3, TYRO3, TYSND1, TYW1B, TYW3, U2SURP, U2SURP-AS1, U47924.2, U8,
U91324.1, UACA, UAP1, UBA1, UBA2, UBA3, UBA5, UBA52, UBA7, UBAC2-AS1, UBALD1, UBAP2, UBAP2L, UBASH3B, UBB, UBC, UBE2A, UBE2D1, UBE2D3, UBE2E1, UBE2E3, UBE2F, UBE2F-SCLY, UBE2G1, UBE2I,
UBE2I-AS1, UBE2J1, UBE2J2, UBE2L3, UBE2Q1, UBE2Q2P1, UBE2Q2P2, UBE2S, UBE2V1P4, UBE2V2, UBE2W, UBE2Z, UBE3D, UBE4A, UBFD1, UBL5, UBL7, UBL7-DT, UBN2, UBP1, UBQLN4, UBR2, UBR4, UBR5, UBR7,
UBTF, UBXN1, UBXN10, UBXN2A, UBXN2B, UBXN4, UBXN6, UCHL3, UCHL5, UCK1, UCKL1, UCN2, UEVLD, UFC1, UGDH, UGDH-AS1, UGGT1, UGGT2, UGP2, UGT2A3, UGT2A3P7, UGT2B10, UGT2B11-AS1, UGT2B4, UGT2B7,
UICLM, ULK1, ULK4, UMPS, UNC119, UNC13A, UNC50, UNC79, UNC80, UNC93A, UNKL, UNKL-AS1, UPF3A, UPP1, UPP2, UPP2-IT1, UQCC1, UQCC3, UQCC4, UQCC6, UQCRC1, UQCRQ, URB2, URI1, UROD,
UROS, USB1, USE1, USF2, USH1G, USHBP1, USP10, USP12, USP13, USP15, USP19, USP2, USP24, USP28, USP3, USP3-AS1, USP30, USP32, USP33, USP34, USP34-DT, USP36, USP37, USP4, USP40,
USP43, USP45, USP54, USP7, USPL1, UTP11, UTP23, UTP25, UTP3, UTRN, UTS2B, UVSSA, VAMP2, VAMP8, VANGL2, VARS1, VAV3, VAX2, VCAN, VCF1, VCF2, VCPKMT, VEGFA, VEGFD, VEPH1,
VESTAR, VGF, VGLL4, VHL, VILL, VIP, VIRMA, VIRMA-DT, VKORC1, VMA12, VMP1, VN1R103P, VN1R13P, VNN3P, VPS13A, VPS13C, VPS13D, VPS18, VPS25, VPS26A, VPS26C, VPS28, VPS29, VPS33A, VPS33B,
VPS33B-DT, VPS35, VPS35L, VPS37D, VPS39, VPS45, VPS51, VPS53, VPS72, VPS9D1, VRK2, VRK3, VRTN, VSIG10, VSNL1, VTA1, VTI1A, VTN, VTRNA1-1, VTRNA1-2, VTRNA1-3, VWA7, VWA8, VWA8-AS1, VWC2L,
VWCE, WARS1, WARS2, WARS2-AS1, WASH2P, WASHC2A, WASHC2C, WASHC2FP, WASHC4, WASHC5, WASL, WASL-DT, WBP1, WBP2, WBP4, WDFY1, WDHD1, WDPCP, WDR11, WDR11-DT, WDR18, WDR19, WDR20, WDR24, WDR25,
WDR26, WDR27, WDR31, WDR33, WDR36, WDR4, WDR43, WDR45B, WDR48, WDR6, WDR62, WDR7, WDR70, WDR73, WDR74, WDR81, WDR83, WDR83OS, WDR86-AS1, WDR90, WDR91, WEE1, WEE2-AS1, WFDC3, WHSC1L2P,
WIPI1, WIZ, WNK4, WNT10A, WNT11, WRAP53, WRNIP1, WSB1, WSB2, WTAP, WTIP, WWOX, WWP2, XKR9, XPC, XPO6, XPO7, XRCC2, XRCC5, XRN1, XTBD1, XXYLT1, XYLB, YAP1, YAP1-DT,
YARS1, YBEY, YBX2, YBX3, YDJC, YIF1A, YIF1B, YIPF2, YIPF3, YIPF6, YJU2B, YKT6, YLPM1, YME1L1, YPEL1, YPEL2, YPEL3, YPEL3-DT, YPEL5, YTHDC1, YTHDF1, YWHAE, YWHAEP7, YWHAG, YWHAQ,
Y_RNA, Z82214.1, Z82244.2, Z93241.1, Z93930.2, Z93930.3, Z99572.1, ZBED11, ZBED6, ZBED8L, ZBTB1, ZBTB10, ZBTB18, ZBTB20, ZBTB20-AS4, ZBTB24, ZBTB25, ZBTB26, ZBTB35, ZBTB38, ZBTB4, ZBTB40, ZBTB42, ZBTB45, ZBTB49,
ZBTB7C, ZC3H10, ZC3H11A, ZC3H12A, ZC3H12C, ZC3H12D, ZC3H13, ZC3H4, ZC3H6, ZC3H7A, ZC3H7B, ZC3HC1, ZC4H2, ZCCHC18, ZCCHC2, ZCCHC4, ZCRB1, ZDHHC14, ZDHHC16, ZDHHC18, ZDHHC19, ZDHHC20, ZDHHC21, ZDHHC4, ZDHHC6,
ZDHHC8, ZDHHC8BP, ZER1, ZFAND1, ZFAND2B, ZFAND4, ZFAND6, ZFAS1, ZFHX2, ZFHX3, ZFP1, ZFP14, ZFP36L1, ZFP37, ZFP62, ZFP91, ZFPL1, ZFR, ZFR2, ZFTA, ZFYVE16, ZFYVE26, ZFYVE27, ZFYVE9, ZGPAT,
ZHX1, ZHX1-C8orf76, ZHX2, ZIC2, ZKSCAN1, ZKSCAN4, ZKSCAN8, ZMAT2, ZMAT3, ZMIZ1, ZMIZ1-AS1, ZMPSTE24, ZMYND11, ZMYND8, ZNF10, ZNF101, ZNF106, ZNF114, ZNF12, ZNF142, ZNF148, ZNF16, ZNF18, ZNF182, ZNF184,
ZNF189, ZNF20, ZNF202, ZNF205, ZNF212, ZNF213, ZNF213-AS1, ZNF217, ZNF219, ZNF221, ZNF224, ZNF225, ZNF225-AS1, ZNF23, ZNF232, ZNF232-AS1, ZNF236-DT, ZNF24, ZNF251, ZNF256, ZNF26, ZNF263, ZNF268, ZNF271P, ZNF274,
ZNF276, ZNF277, ZNF28, ZNF280C, ZNF280D, ZNF282, ZNF284, ZNF286B, ZNF292, ZNF296, ZNF3, ZNF304, ZNF318, ZNF319, ZNF331, ZNF337-AS1, ZNF33B, ZNF34, ZNF341-AS1, ZNF350, ZNF354A, ZNF358, ZNF385A, ZNF397, ZNF398,
ZNF408, ZNF41, ZNF410, ZNF420, ZNF425, ZNF426, ZNF426-DT, ZNF432, ZNF433-AS1, ZNF443, ZNF444, ZNF445, ZNF451, ZNF460, ZNF461, ZNF468, ZNF473, ZNF484, ZNF486, ZNF490, ZNF491, ZNF496, ZNF500, ZNF501, ZNF503,
ZNF503-AS2, ZNF524, ZNF532, ZNF543, ZNF544, ZNF550, ZNF554, ZNF563, ZNF564, ZNF572, ZNF576, ZNF581, ZNF587B, ZNF589, ZNF594, ZNF594-DT, ZNF596, ZNF606, ZNF606-AS1, ZNF608, ZNF609, ZNF616, ZNF621, ZNF623, ZNF629,
ZNF639, ZNF644, ZNF646, ZNF649, ZNF652, ZNF652-AS1, ZNF658, ZNF668, ZNF669, ZNF670, ZNF670-ZNF695, ZNF672, ZNF689, ZNF69, ZNF706, ZNF71, ZNF710, ZNF721, ZNF737, ZNF74, ZNF740, ZNF746, ZNF747, ZNF76, ZNF761,
ZNF766, ZNF767P, ZNF773, ZNF775, ZNF775-AS1, ZNF776, ZNF778, ZNF782, ZNF786, ZNF789, ZNF790, ZNF799, ZNF800, ZNF81, ZNF821, ZNF827, ZNF83, ZNF833P, ZNF84, ZNF84-DT, ZNF841, ZNF843, ZNF844, ZNF875, ZNF891,
ZNF892, ZNFX1, ZNG1E, ZNG1F, ZNHIT1, ZNHIT3, ZNHIT6, ZNRF1, ZNRF3, ZNRF3-AS1, ZSCAN12, ZSCAN16, ZSCAN16-AS1, ZSCAN2, ZSCAN23, ZSCAN30, ZSCAN31, ZSCAN9, ZSWIM1, ZSWIM4, ZSWIM5, ZSWIM6, ZSWIM7, ZXDC, ZYG11B,
ZZEF1, ZZZ3
